Transcription factor: BATF3 (basic leucine zipper ATF-like transcription factor 3)
Species: Homo sapiens
Database: ChEA3 tissue library, circulatory
Content: genes co-expressed with the factor in samples of this tissue

Co-expressed genes (300):
CRIP1 TMEM238 CDHR1 ZNF165 RP11-183C12.1 NOP58 ZNF57 FAAHP1 HLA-DRB2 APOC2 RP11-577H5.1 CXCR3 CYP2D7 RP11-402J7.2 C10orf143 ITGB7 PDCD1 RP11-23J18.1 RP11-262M14.2 IMMP1L RP11-193F5.4 CDKN2D TAGAP HLA-DRB8 CLEC4A
CTSG TNFRSF18 RP13-483F6.2 RP5-1053E7.2 LGALS2 RP11-249C24.12 RP11-439K3.4 C10orf95 NPIPA3 TBX19 FAM209B PABPC1P3 RP11-77K12.7 ALK CCDC77 MRPL37P1 AC104843.4 CRIP1P4 CFAP52 GTF2IRD1P1 PRKCQ KCNN1 NIFKP8 ARSF UBBP3
RP3-437C15.1 TRGV10 LTB RP5-994D16.12 HPGDS LSM3P3 AL353898.1 AC208162.1 AC225828.1 AC254847.1 TIGIT TBCAP3 PPIAP20 BICDL1 CTD-3141N22.1 RP3-323K23.3 AC090154.1 SH2D1A AF277315.13 SULT2B1 RFPL2 RP11-569A2.2 RP11-497K15.1 RPL29P25 RP11-164N20.2
EMG1 BCRP3 RP11-108B14.4 RP11-91I11.1 AC108925.1 RP11-328L11.1 EIF1P5 CH17-262O2.2 NDUFB4P9 H2BW2 HIF1AP1 RP3-403A15.1 IPMKP1 FXYD7 KRTCAP3 MYL11 RGS14 RP11-216N21.1 C9orf50 KRT10 ZNF14 RP11-767N6.2 RP11-270C12.3 RP11-307O1.1 KRASP1
GZMM COX4I1P2 RP11-206L10.8 CBLN1 RP11-631M6.2 OR5K2 RP11-454H13.1 NSRP1P1 AC010150.1 CXorf65 TRAV13-1 RP11-496H1.1 APOOP5 RPL38P4 HPCAL4 AC073551.1 RP11-640N20.1 QTGAL IL27 AC011816.1 SPNS3 TRAV26-1 SUMO1P1 TRBV14 RP11-161H23.8
ATP13A5 TRAJ26 RAD1P2 RP11-446E24.4 AC254995.1 AL355480.3 RPL30P1 AC087651.2 CLECL1 RP11-537I16.2 SMIM1 CCNT2P1 TRAJ53 KB-1410C5.4 OFD1P13Y AC006445.6 EIF1P4 RPS8P6 PABPC1P5 TSPAN32 CYCSP55 RP11-478C6.4 CH17-472G23.2 CD1C HSPE1P18
XXBAC-BCX105G6.12 RP11-686D22.6 H2BW1 CCL15 TRGV3 C2orf15 CTD-2182N23.1 CTLA4 CELA2A AC105052.1 RP11-369K16.1 RP11-259P15.1 RPL23AP58 FAM153A RP11-178C3.6 CYP2F1 CTD-2017D15.1 RP11-829H16.5 OR8S1 TMEM210 S100A8 SGPP2 CTA-242H14.1 RPL7AP12 RPS29P13
FRG1KP FPR2 RP11-187E13.3 CDC42P6 NCBP2AS2 CEP72 RP11-209A2.1 RPL35P9 SMPD4P1 FCER1A RP11-490K7.4 ABHD17AP3 OR1J1 RP11-266L9.1 RAC1P1 CHMP4C RP11-451M19.2 ELOCP18 APOBEC3H GSTP1P1 RP11-490D19.8 RP11-25H11.1 AMZ2P2 AKR1C7P RP11-511B7.1
GPR171 FGF21 RP11-356M17.1 CRIP1P2 RP4-539M6.18 RP3-481F12.1 OTOG CYCSP46 KBTBD8 NIPA2P2 LPAL2 AF165138.7 FAAH2 HSD17B7P2 RP3-399J4.2 RPL21P40 IGSF22 RPL21P107 ELOCP32 RPL35AP19 ZNF101P2 RP11-753C18.8 HSPE1P5 ABCG5 JAKMIP2
OR10AE3P RP11-666A8.11 RP11-504P24.5 RP11-344N17.11 RP11-212D19.4 RP11-502F1.2 RPP38 RP11-255I10.1 CCL19 RPL23AP1 TMEM52B MRPS21P3 AL138479.3 EEF1A1P39 FMO4 SEPTIN7P3 RP11-104C4.6 RP4-736I12.1 GMPSP1 ZNF8-ERVK3-1 RPL12P30 AC006445.7 AC096649.1 RP11-436J20.1 RP13-580B18.1
TRGV2 ADA AIPL1 USP9YP3 MICOS10P2 PRG2 EDARADD CCT4P2 BEND2 SNRPGP1 RP3-522D1.2 RP4-612B18.3 CTC-559E9.6 RPSAP50 CTB-88F18.3 RP11-365O16.1 RP5-890O15.3 SLC6A11 TRAF6P1 RP11-654E17.2 HMGB1P18 HNRNPA1P3 RHCE RPL21P41 IPO7P1
AC098828.3 RP11-321A17.3 RPS14P8 BTG3 LYLDT1 SCNM1 PSTK RFX4 RP11-112N19.1 GON7 RP11-122C5.2 PAX3 PINLYP RPS12P2 TRAPPC2B ALG10 CCDC28A CTC-463N11.1 BEST2 TIMM17BP1 DYNLL1P6 CTD-2651B20.5 DOK2 CYP2W1 PTPN6
